Disease: Morimoto-Ryu-Malicdan neuromuscular syndrome
Species: Homo sapiens
Database: GenCC gene-disease validity submissions
Identifier: MONDO:0975848

Genes (1):
- RFC4 (replication factor C subunit 4): strong (autosomal recessive, PanelApp Australia) PMID:39106866; supportive (autosomal recessive, Orphanet) PMID:39106866
